Organism: Homo sapiens
Source: miEAA, NPInter mature

microRNAs (2):
hsa-miR-296-3p, hsa-miR-335-3p

microRNA set: RP11-680F8.3
